developmental and epileptic encephalopathy 1
Mus musculus, Rat Genome Database disease ontology annotations

A developmental and epileptic encephalopathy characterized by X-linked recessive inheritance of frequent tonic seizures or spasms beginning in infancy that has material basis in mutation in the ARX gene on chromosome Xp21.

Identifier: DOID:0080468
Synonyms: DEE1; early infantile epileptic encephalopathy 1; EIEE1; infantile epileptic-dyskinetic encephalopathy; ISSX1; X-linked infantile spasms
Parent terms: is a early infantile epileptic encephalopathy; is a X-linked recessive disease; is a developmental and epileptic encephalopathy
Evidence codes: IMP mutant phenotype; ISO sequence orthology

Genes annotated directly (28):
- Alg13 (asparagine-linked glycosylation 13): ISO from ClinVar PMID:25741868
- Arhgef9 (CDC42 guanine nucleotide exchange factor 9): ISO from ClinVar PMID:28492532
- Arx (aristaless related homeobox): IMP PMID:19587282; ISO from CTD; ISO from OMIM; 2 more
- Cacna1a (calcium channel, voltage-dependent, P/Q type, alpha 1A subunit): ISO from ClinVar PMID:25741868
- Cad (carbamoyl-phosphate synthetase 2, aspartate transcarbamylase, and dihydroorotase): ISO from ClinVar PMID:25741868
- Cdkl5 (cyclin dependent kinase like 5): ISO from ClinVar PMID:25741868
- Cfap96 (cilia and flagella associated protein 96): ISO from ClinVar PMID:25741868
- Chd2 (chromodomain helicase DNA binding protein 2): ISO from ClinVar PMID:28492532
- Gabrb3 (GABRB3, gamma-aminobutyric acid type A receptor subunit beta 3): ISO from ClinVar PMID:25741868
- Hcn1 (hyperpolarization activated cyclic nucleotide gated potassium channel 1): ISO from CTD PMID:24747641
- Hnrnpu (heterogeneous nuclear ribonucleoprotein U): ISO from ClinVar
- Itpa (inosine triphosphatase (nucleoside triphosphate pyrophosphatase)): ISO from ClinVar PMID:25741868
- Kcna2 (potassium voltage-gated channel, shaker-related subfamily, member 2): ISO from ClinVar PMID:15694325
- Kcnq2 (potassium voltage-gated channel, subfamily Q, member 2): ISO from ClinVar PMID:25741868
- Nrxn2 (neurexin II): ISO from ClinVar
- Pacs2 (phosphofurin acidic cluster sorting protein 2): ISO from ClinVar PMID:25741868
- Pcdh19 (protocadherin 19): ISO from ClinVar PMID:28492532
- Plcb1 (phospholipase C, beta 1): ISO from ClinVar PMID:25741868
- Reps2 (RALBP1 associated Eps domain containing protein 2): ISO from ClinVar PMID:25741868
- Scn1a (sodium channel, voltage-gated, type I, alpha): ISO from ClinVar PMID:11940708
- Scn1b (sodium channel, voltage-gated, type I, beta): ISO from ClinVar PMID:28492532
- Scn8a (sodium channel, voltage-gated, type VIII, alpha): ISO from ClinVar PMID:25741868
- Slc25a12 (solute carrier family 25 (mitochondrial carrier, Aralar), member 12): ISO from ClinVar PMID:25741868
- St3gal3 (ST3 beta-galactoside alpha-2,3-sialyltransferase 3): ISO from ClinVar PMID:25741868
- Synj1 (synaptojanin 1): ISO from ClinVar PMID:25316601
- Tbc1d24 (TBC1 domain family, member 24): ISO from ClinVar PMID:10574461; ISO from ClinVar PMID:16199547
- Ufsp2 (UFM1-specific peptidase 2): ISO from ClinVar PMID:25741868
- Wwox (WW domain-containing oxidoreductase): ISO from ClinVar PMID:11572989
